Organism: Rattus norvegicus
Source: miEAA, Cellular miRNAome Highly expressed mature

microRNAs (9):
- rno-miR-30a-5p
- rno-miR-222-3p
- rno-miR-22-3p
- rno-let-7c-5p
- rno-miR-92a-3p
- rno-miR-21-5p
- rno-miR-100-5p
- rno-let-7f-5p
- rno-miR-10a-5p

microRNA set: Highly expressed in Schwann cell
